Set: mRNA_KDM5B_22020125
Species: Homo sapiens
Database: Harmonizome dataset ESCAPE Omics Signatures of Genes and Proteins for Stem Cells
Study: PMID:22020125
Set type: PubMedID
Association: gene-PubMedID associations by PubMedID of publication reporting gene signature
Measurement: association by data aggregation

Positive association (59):
ADGRL2, AR, BCL11A, CA2, CA3, CA4, CAPSL, CBR3, CCN1, CCN2, CCNO, CDH9, CHST15, CNTFR, COLEC12, CYYR1, DNMT3B, EEF1AKMT1, EFHD1, EFNB2, FERMT1, FIGN, GABRA3, GBP1, GBP2,
GHR, GRIA3, HAS2, HS6ST2, ID1, ID3, IGFBP3, IRGM, KCNJ3, KDM5B, LEF1, LPAR4, LPAR6, MMP25, NEFL, NEUROD1, NRG1, NUDT11, PERP, PKIA, PLPP2, PRTG, RNF128, RRAGD, RSPH4A,
SALL2, SEMA3C, SEMA6A, SLC16A2, SLC40A1, SPINK1, ST6GAL2, TBXT, UNC5B

Negative association (22):
ACSF2 APOD ARL14EPL CACNA1H CALB2 CD68 CRTAC1 GJB4 GRIN1 KLK1 NOL4L PCSK1N PGC PIANP PLOD1 PLXDC1 PSTPIP2 RPL10L SCD SLC13A5 STAC2 XAF1
